# normal growth on hexestrol

Organism: Schizosaccharomyces pombe
Source: PomBase single-locus phenotype annotations

A phenotype in which vegetative cell population growth is normal (i.e. indistinguishable from wild type) in a medium containing hexestrol.

Genes whose perturbation gives this phenotype (1):
- msp1 (dynamin family GTPase Msp1): msp1-P300S (amino_acid_mutation, Not assayed or wild type, cell growth assay) PMID:30658998

Identifier: FYPO:0006911
Synonyms: normal cell population growth in presence of hexestrol; normal cell population growth on hexestrol; normal vegetative cell population growth on hexestrol
Parent terms: is a normal vegetative cell population growth
